# tRNA modification

Organism: Canis lupus familiaris
Source: Gene Ontology annotations
Aspect: biological process
Evidence codes: IBA biological aspect of ancestor; IEA electronic annotation

The covalent alteration of one or more nucleotides within a tRNA molecule to produce a tRNA molecule with a sequence that differs from that coded genetically.

Genes annotated directly (1):
- THUMPD1 (THUMP domain containing 1): involved in, IEA; IBA

Genes annotated directly: involved in, IBA; IEA (5):
DTWD1, ELP5, QNG1, TRUB1, WDR4

Genes annotated directly: involved in, IEA (14):
QTRT1, TRDMT1, GTPBP3, DTWD2, TRIT1, CDKAL1, NSUN6, TRMT9B, CDK5RAP1, THG1L, METTL1, QTRT2, OSGEP, A0A8I3RV63

Further genes annotated to more specific terms (66):
A0A8I3MW03, A0A8I3NFT6, A0A8I3Q0Z9, ADAT2, ALKBH1, ALKBH8, BCDIN3D, CTU1, CTU2, DALRD3, DUS1L, DUS2, DUS3L, DUS4L, ELP1, ELP2, ELP3, ELP4, ELP6, FTSJ1, HSD17B10, LAGE3, LOC100683646, LOC119868259, LOC479708,
LOC612605, MOCS3, MPST, MTFMT, MTO1, NAT10, NSUN2, NSUN3, OSGEPL1, PUS1, PUS10, PUS3, PUSL1, QTGAL, RPUSD2, RPUSD4, SEPSECS, SLC35F2, TARBP1, THADA, THUMPD2, THUMPD3, TP53RK, TPRKB, TRMT1,
TRMT10A, TRMT10B, TRMT10C, TRMT112, TRMT13, TRMT1L, TRMT44, TRMT5, TRMT6, TRMT61A, TRMU, TRUB2, TYW5, URM1, WDR6, YRDC

Identifier: GO:0006400
Parent terms: is a tRNA processing; is a RNA modification
Child terms with annotated genes: tRNA wobble base modification (27); tRNA dihydrouridine synthesis (4); tRNA threonylcarbamoyladenosine modification (10); charged-tRNA amino acid modification (2); tRNA methylation (30); tRNA pseudouridine synthesis (8); wybutosine biosynthetic process (2); tRNA thio-modification (7); tRNA methylthiolation (2); tRNA acetylation (1); mitochondrial tRNA modification (8); regulation of translational initiation by tRNA modification (1)
